# BRISC complex

Organism: Danio rerio
Source: Gene Ontology annotations
Aspect: cellular component
Evidence codes: IBA biological aspect of ancestor; IEA electronic annotation; ISS sequence or structural similarity

A protein complex that contains the FAM175B/ABRO1, BRCC3/BRCC36, BRE/BRCC45 and MERIT40/NBA1 proteins, and specifically cleaves K63-linked polyubiquitin chains.

Genes annotated directly (3):
- babam1 (BRISC and BRCA1 A complex member 1): part of, IEA; ISS; IBA
- babam2 (BRISC and BRCA1 A complex member 2): part of, IEA; ISS
- brcc3 (BRCA1/BRCA2-containing complex, subunit 3): part of, IEA; IBA

Identifier: GO:0070552
Parent terms: is a nuclear protein-containing complex
